# malignant peripheral nerve sheath tumor

Organism: Xenopus laevis
Source: Alliance of Genome Resources disease annotations
Evidence codes: IEA electronic annotation

Associated genes (1):
- kdm4b.L (lysine (K)-specific demethylase 4B L homeolog): implicated via orthology, IEA based on KDM4B (Hsa)

Identifier: DOID:5940
Synonyms: malignant neoplasm of the peripheral nerve sheath; malignant peripheral nerve sheath tumors
Parent terms: is a peripheral nerve sheath neoplasm; is a peripheral nerve schwannoma
